Organism: Drosophila melanogaster
Source: FlyBase phenotype annotations (phenotypic class, or the anatomical structure affected)
Aspect: phenotypic class

Genes whose perturbation gives this phenotype (9):
- Sirt6 (Sirtuin 6): Sirt6<bck-L2> (adult stage) PMID:35233942; Sirt6<bck-L1> (larval stage) PMID:35233942; Sirt6<bck-L1> (adult stage) PMID:35233942
- Gpdh1 (Glycerol-3-phosphate dehydrogenase 1): Gpdh1<A10> (adult stage, female, maternal effect) PMID:35536221
- Erk7 (Extracellularly regulated kinase 7): Erk7<1> (larval stage) PMID:33369866
- vvl (ventral veins lacking): vvl<14> (P-stage) PMID:34479564; vvl<13> (adult stage) PMID:34479564; vvl<1> (adult stage) PMID:34479564; 1 more
- tra (transformer): tra<F.K-IN> (adult stage, male, somatic clone - tissue specific) PMID:39138201
- sei (seizure): sei<HP21840> (female) PMID:38224932
- Ptth (Prothoracicotropic hormone): Ptth<Δ.R> (adult stage) PMID:39240259
- Myc (Myc): Myc<GFP.FPTB> (adult stage) PMID:40646716
- mir-137 (mir-137 stem loop): mir-137<CR> (adult stage) PMID:38252824; mir-137<KO> (adult stage) PMID:38252824

Phenotype: increased body weight
Phenotype that is an increase in body weight compared to identically raised wild-type controls.
Identifier: FBcv:0007505
Parent terms: is a abnormal body weight
